# 20485376-TableS3

Organism: Homo sapiens
Source: Harmonizome dataset GeneSigDB Published Gene Signatures
Set type: PubMedID
Association: gene-PubMedID associations by PubMedID of publication reporting gene signature
Measurement: association by data aggregation

Genes (216):
MIR1-1, MIR100, MIR101-1, MIR103A1, MIR107, MIR10A, MIR10B, MIR122, MIR125A, MIR125B1, MIR126, MIR127, MIR128-1, MIR129-1, MIR130A, MIR132, MIR133A1, MIR133B, MIR135B, MIR136, MIR138-1, MIR139, MIR140, MIR141, MIR142,
MIR143, MIR145, MIR146B, MIR147A, MIR148A, MIR148B, MIR149, MIR150, MIR151A, MIR152, MIR15B, MIR181A1, MIR185, MIR186, MIR18A, MIR191, MIR192, MIR193A, MIR194-1, MIR195, MIR196A1, MIR196B, MIR197, MIR199A1, MIR199B,
MIR19A, MIR200A, MIR200B, MIR200C, MIR202, MIR203A, MIR204, MIR205, MIR206, MIR20A, MIR21, MIR214, MIR215, MIR217, MIR218-1, MIR219A1, MIR22, MIR221, MIR222, MIR223, MIR224, MIR23A, MIR23B, MIR24-1, MIR26A1,
MIR26B, MIR27A, MIR27B, MIR28, MIR296, MIR299, MIR29A, MIR29B1, MIR301A, MIR302A, MIR302B, MIR302D, MIR30A, MIR30B, MIR30C1, MIR30D, MIR30E, MIR31, MIR32, MIR320A, MIR323A, MIR323B, MIR324, MIR325, MIR326,
MIR328, MIR335, MIR337, MIR339, MIR33A, MIR340, MIR342, MIR34C, MIR361, MIR362, MIR365A, MIR367, MIR374A, MIR376C, MIR377, MIR378A, MIR379, MIR381, MIR382, MIR411, MIR422A, MIR424, MIR425, MIR429, MIR431,
MIR449A, MIR449B, MIR450A1, MIR451A, MIR454, MIR455, MIR484, MIR485, MIR491, MIR497, MIR499A, MIR500A, MIR502, MIR503, MIR504, MIR505, MIR506, MIR508, MIR515-2, MIR516A1, MIR517B, MIR518E, MIR518F, MIR519C, MIR519E,
MIR520C, MIR520D, MIR520F, MIR520G, MIR520H, MIR521-1, MIR523, MIR526A1, MIR532, MIR539, MIR542, MIR545, MIR548B, MIR548D1, MIR550A1, MIR551B, MIR552, MIR553, MIR556, MIR557, MIR561, MIR564, MIR571, MIR573, MIR574,
MIR575, MIR582, MIR585, MIR586, MIR590, MIR595, MIR598, MIR604, MIR612, MIR614, MIR620, MIR624, MIR628, MIR629, MIR638, MIR641, MIR644A, MIR646, MIR649, MIR650, MIR652, MIR655, MIR658, MIR660, MIR663A,
MIR7-1, MIR769, MIR802, MIR9-1, MIR92B, MIR95, MIR98, MIR99A, MIR99B, MIRLET7A1, MIRLET7C, MIRLET7D, MIRLET7E, MIRLET7F1, MIRLET7G, MIRLET7I

Study: PMID:20485376
Link: http://genesigdb.org/genesigdb/signaturedetail.jsp?signatureId=20485376-TableS3
